Relations of Homo sapiens SLC25A4 in curated interaction databases, through Pathway Commons

SLC25A4 interacts with A4GNT (BioGRID) [PMID 33961781]; AAR2 (BioGRID) [PMID 28515276, 33961781]; ABCE1 (BioGRID) [PMID 25659154]; ACE2 (BioGRID) [PMID 34709727, 36584595]; ACRBP (BioGRID) [PMID 33961781]; ACTB (BioGRID) [PMID 31536960]; AKAP1 (BioGRID) [PMID 34079125]; AP2M1 (BioGRID) [PMID 24189400]; APLNR (BioGRID) [PMID 33961781]; APOO (BioGRID) [PMID 32877691]; APP (BioGRID) [PMID 21958963]; AQP3 (BioGRID) [PMID 33961781]; AR (IntAct/HPRD) [PMID 12039962, 16120611, 16414017]; ARL2 (HPRD) [PMID 11809823]; ARL2BP (HPRD) [PMID 11809823]; ARL6IP5 (BioGRID) [PMID 31536960]; ARPC4 (BioGRID) [PMID 31536960]; ASPH (BioGRID) [PMID 33961781]; ATP5F1A (BioGRID) [PMID 31536960]; ATP6V0D1 (BioGRID) [PMID 26344197]; BAG1 (BioGRID) [PMID 34428256]; BAX (BioGRID/HPRD) [PMID 9748162]; BCL2L13 (IntAct) [PMID 22921587]; BRD7 (BioGRID) [PMID 30940648]; BTNL2 (BioGRID) [PMID 33961781].
SLC25A4 interacts with CACNG4 (BioGRID) [PMID 33961781]; CACNG7 (BioGRID) [PMID 33961781]; CCNF (BioGRID) [PMID 36114006]; CD79A (BioGRID) [PMID 33961781]; CDK2 (BioGRID) [PMID 21319273]; CDK7 (BioGRID) [PMID 36042349]; CELA3A (BioGRID) [PMID 33961781]; CFAP97 (IntAct/BioGRID) [PMID 26496610]; CFTR (IntAct) [PMID 36012204]; CHRM4 (IntAct/BioGRID) [PMID 28514442]; CLEC16A (BioGRID) [PMID 36538041]; CLEC2D (BioGRID) [PMID 33961781]; CLN3 (BioGRID) [PMID 23464991]; CLN5 (BioGRID) [PMID 23464991]; COIL (BioGRID) [PMID 34079125]; COPS5 (IntAct/BioGRID) [PMID 21145461]; COQ2 (IntAct/BioGRID) [PMID 29128334]; COQ9 (BioGRID) [PMID 27499296]; COX15 (IntAct/BioGRID) [PMID 29128334]; COX8A (BioGRID) [PMID 34079125]; CS (BioGRID) [PMID 34079125]; CSAG2 (IntAct) [PMID 32761762]; CSAG3 (IntAct) [PMID 32761762]; CST9L (BioGRID) [PMID 33961781]; CTDSP1 (BioGRID) [PMID 33961781].
SLC25A4 interacts with CTDSP2 (BioGRID) [PMID 33961781]; DDRGK1 (BioGRID) [PMID 32807901]; DUOXA2 (BioGRID) [PMID 33961781]; E2F3 (IntAct) [PMID 22157815]; EDNRA (BioGRID) [PMID 33961781]; EFTUD2 (BioGRID) [PMID 28515276]; ELOVL5 (BioGRID) [PMID 34079125]; EMC1 (BioGRID) [PMID 27342126]; EMC4 (BioGRID) [PMID 27342126]; EZH2 (BioGRID) [PMID 36517590]; FAF2 (BioGRID) [PMID 26389662]; FBXO42 (BioGRID) [PMID 36129980]; FCGR3B (BioGRID) [PMID 33961781]; FCN3 (BioGRID) [PMID 33961781]; FFAR1 (BioGRID) [PMID 33961781]; FLOT1 (BioGRID) [PMID 34079125]; FOXH1 (IntAct) [PMID 16120611]; GAA (BioGRID) [PMID 33961781]; GABRA1 (BioGRID) [PMID 36030824]; GALNT2 (BioGRID) [PMID 22939629, 31536960]; GAN (BioGRID) [PMID 26460568]; GLMP (IntAct/BioGRID) [PMID 28514442, 33961781]; GNB4 (BioGRID) [PMID 31536960]; GPR107 (BioGRID) [PMID 33961781]; GPR182 (BioGRID) [PMID 33961781].
SLC25A4 interacts with GPR45 (BioGRID) [PMID 33961781]; GRB2 (IntAct) [PMID 12577067]; H4C1 (BioGRID) [PMID 30804502]; H4C11 (BioGRID) [PMID 30804502]; H4C12 (BioGRID) [PMID 30804502]; H4C13 (BioGRID) [PMID 30804502]; H4C14 (BioGRID) [PMID 30804502]; H4C15 (BioGRID) [PMID 30804502]; H4C16 (BioGRID) [PMID 30804502]; H4C2 (BioGRID) [PMID 30804502]; H4C3 (BioGRID) [PMID 30804502]; H4C4 (BioGRID) [PMID 30804502]; H4C5 (BioGRID) [PMID 30804502]; H4C6 (BioGRID) [PMID 30804502]; H4C8 (BioGRID) [PMID 30804502]; H4C9 (BioGRID) [PMID 30804502]; HEXIM1 (BioGRID) [PMID 29845934]; HLA-B (BioGRID) [PMID 33961781]; HLA-DPA1 (BioGRID) [PMID 33961781]; HLA-DPB1 (BioGRID) [PMID 33961781]; HLA-DQA1 (BioGRID) [PMID 33961781]; HLA-DQB1 (BioGRID) [PMID 33961781]; HLA-DRA (BioGRID) [PMID 33961781]; HLA-G (BioGRID) [PMID 33961781]; ICAM1 (BioGRID) [PMID 31536960].
SLC25A4 interacts with IMMP2L (IntAct/BioGRID) [PMID 31617661]; INS (BioGRID) [PMID 32457219]; ISLR (IntAct/BioGRID) [PMID 26186194, 28514442, 33961781]; ITLN1 (BioGRID) [PMID 33961781]; JUN (IntAct) [PMID 25609649]; KCNK1 (BioGRID) [PMID 33961781]; KLK1 (BioGRID) [PMID 33961781]; KLK8 (BioGRID) [PMID 33961781]; LARP7 (BioGRID) [PMID 29845934]; LGALS9 (BioGRID) [PMID 31995728]; LONP1 (BioGRID) [PMID 32877691]; LRRC25 (BioGRID) [PMID 33961781]; LRRK2 (IntAct) [PMID 21370995, 24725412, 31046837]; LRRN4CL (BioGRID) [PMID 33961781]; MAP1B (BioGRID) [PMID 35777956]; MAP3K14 (IntAct/BioGRID) [PMID 31980649]; MAPK7 (IntAct/BioGRID) [PMID 31980649]; MAPT (IntAct/BioGRID) [PMID 21958963, 35063084]; MARCKS (BioGRID) [PMID 34079125]; MCM2 (BioGRID) [PMID 25963833]; MCU (BioGRID) [PMID 32877691]; MEPCE (BioGRID) [PMID 29845934]; MFSD4A (BioGRID) [PMID 33961781]; MGARP (BioGRID) [PMID 33961781]; MGMT (BioGRID) [PMID 16226712].
SLC25A4 interacts with MICAL3 (IntAct) [PMID 27528609]; MLEC (BioGRID) [PMID 31536960]; MOGS (BioGRID) [PMID 31536960]; MOV10 (BioGRID) [PMID 22658674]; MRPL58 (IntAct/BioGRID) [PMID 20186120]; MYCN (BioGRID) [PMID 35013218]; NAAA (BioGRID) [PMID 33961781]; NDUFA4 (BioGRID) [PMID 27499296]; NEFM (BioGRID) [PMID 34079125]; NEK4 (IntAct/BioGRID) [PMID 27173435]; NEURL4 (IntAct) [PMID 29426014]; NFKB1 (IntAct) [PMID 25609649]; NFKBIA (BioGRID/HPRD) [PMID 11287411]; NIN (BioGRID) [PMID 28718761]; NME3 (BioGRID) [PMID 33961781]; NPTN (BioGRID) [PMID 33961781]; NR2C2 (BioGRID) [PMID 30463901]; NR3C1 (HPRD) [PMID 12039962]; NR4A1 (IntAct/DIP) [PMID 24316735]; NRG1 (BioGRID) [PMID 33961781]; NRP1 (BioGRID) [PMID 34709727]; NXF1 (BioGRID) [PMID 22658674]; OCLN (BioGRID) [PMID 34079125]; OIT3 (BioGRID) [PMID 33961781]; OPALIN (BioGRID) [PMID 33961781].
SLC25A4 interacts with OSTM1 (BioGRID) [PMID 33961781]; PAEP (BioGRID) [PMID 33961781]; PAK1 (IntAct/BioGRID) [PMID 31980649]; PANX1 (BioGRID) [PMID 34079125]; PCNT (IntAct/BioGRID) [PMID 26496610]; PLEKHA2 (BioGRID) [PMID 19786618]; PLEKHA4 (BioGRID) [PMID 31091453]; POLR1E (BioGRID) [PMID 34079125]; PPID (HPRD) [PMID 12149099]; PPIF (BioGRID/HPRD) [PMID 9874241, 12149099]; PPT1 (BioGRID) [PMID 26217791]; PRDX3 (BioGRID) [PMID 31536960]; PRKCE (BioGRID/HPRD) [PMID 12663490]; PRKCI (IntAct/BioGRID) [PMID 31980649]; PRKCZ (IntAct/BioGRID) [PMID 31980649]; PRKN (BioGRID) [PMID 24244333, 35256949, 35509820]; RAB11A (BioGRID) [PMID 31536960]; RAB9A (BioGRID) [PMID 34079125]; RAC1 (BioGRID) [PMID 31536960]; RAMP3 (BioGRID) [PMID 33961781]; RBM39 (BioGRID) [PMID 28302793]; RBM47 (BioGRID) [PMID 29395067]; RECQL4 (BioGRID) [PMID 29229926]; RHOA (BioGRID) [PMID 31871319]; RHOG (BioGRID) [PMID 31871319].
SLC25A4 interacts with RPL10L (BioGRID) [PMID 22939629]; RPLP0P6 (BioGRID) [PMID 22939629]; RPN2 (BioGRID) [PMID 36168628]; RPS2 (BioGRID) [PMID 22939629]; RPS3A (BioGRID) [PMID 22939629]; RPSA (BioGRID) [PMID 22939629]; RRP1B (IntAct) [PMID 20926688]; RYBP (IntAct) [PMID 34316702]; SCGB2A2 (IntAct/BioGRID) [PMID 28514442]; SGCA (BioGRID) [PMID 33961781]; SINHCAF (BioGRID) [PMID 22865885]; SKI (BioGRID) [PMID 25670202]; SLC16A11 (IntAct) [PMID 28666119]; SLC1A1 (BioGRID) [PMID 33961781]; SLC25A24 (BioGRID) [PMID 26344197]; SLC25A5 (BioGRID) [PMID 26344197, 31536960]; SLC25A6 (BioGRID) [PMID 33961781]; SLC2A1 (BioGRID) [PMID 33961781]; SLC2A4 (BioGRID) [PMID 33961781]; SLC3A2 (BioGRID) [PMID 31536960]; SNX27 (BioGRID) [PMID 34315543]; SOAT1 (IntAct/BioGRID) [PMID 29128334]; SPRYD7 (BioGRID) [PMID 33961781]; SQSTM1 (BioGRID) [PMID 30581152]; SSBP1 (BioGRID) [PMID 19759019].
SLC25A4 interacts with STARD3NL (BioGRID) [PMID 33961781]; SURF1 (BioGRID) [PMID 32877691]; TCF3 (BioGRID) [PMID 22354994]; TEX101 (IntAct/BioGRID) [PMID 30097533]; TFCP2 (BioGRID) [PMID 31501420]; THTPA (BioGRID) [PMID 33961781]; TIFAB (IntAct) [PMID 32101751]; TIMM23 (BioGRID) [PMID 31618756]; TIMM44 (BioGRID) [PMID 31618756]; TMEM150A (BioGRID) [PMID 33961781]; TMEM70 (BioGRID) [PMID 32877691]; TMEM9 (BioGRID) [PMID 33961781]; TMPRSS4 (BioGRID) [PMID 34709727]; TNFRSF1B (IntAct) [PMID 14743216]; TNFSF8 (BioGRID) [PMID 33961781]; TRIM25 (IntAct) [PMID 22810585]; TRIM28 (BioGRID) [PMID 29955894]; TRIM67 (BioGRID) [PMID 36215168]; TRNAU1AP (BioGRID) [PMID 33961781]; TUBB4B (BioGRID) [PMID 26344197]; UBL4A (BioGRID) [PMID 23246001]; UBXN8 (BioGRID) [PMID 26389662]; UQCRC1 (BioGRID) [PMID 22939629]; UQCRFS1P1 (BioGRID) [PMID 22939629]; VDAC1 (IntAct/BioGRID) [PMID 29128334, 31536960].
SLC25A4 interacts with VDAC3 (BioGRID) [PMID 31536960]; VIPR1 (BioGRID) [PMID 33961781]; VIPR2 (BioGRID) [PMID 33961781]; VIRMA (BioGRID) [PMID 29507755]; WDR5 (BioGRID) [PMID 33022573]; YAP1 (BioGRID) [PMID 31501420]; ZDHHC5 (IntAct) [PMID 31402609]; ZNF746 (BioGRID) [PMID 25315684]; ZRANB1 (BioGRID) [PMID 35944360].